Fructose-1,6-diphosphatase Deficiency
Mus musculus, SMPDB, Enrichment Map gene sets

Identifier: SMP0000562
Note: members projected from human orthologs

Genes (21):
- Aldoa (aldolase A, fructose-bisphosphate)
- Bpgm (2,3-bisphosphoglycerate mutase)
- Eno1b (enolase 1B, retrotransposed)
- Fbp1 (fructose bisphosphatase 1)
- G6pc1 (glucose-6-phosphatase catalytic subunit 1)
- Galm (galactose mutarotase)
- Gpi1 (glucose-6-phosphate isomerase 1)
- Hk2 (hexokinase 2)
- Ldha (lactate dehydrogenase A)
- Mdh2 (malate dehydrogenase 2, NAD (mitochondrial))
- Mpc1 (mitochondrial pyruvate carrier 1)
- Pank1 (pantothenate kinase 1)
- Pck1 (phosphoenolpyruvate carboxykinase 1, cytosolic)
- Pcx (pyruvate carboxylase)
- Pgam1 (phosphoglycerate mutase 1)
- Pgam2 (phosphoglycerate mutase 2)
- Pgm1 (phosphoglucomutase 1)
- Slc25a11 (solute carrier family 25 (mitochondrial carrier oxoglutarate carrier), member 11)
- Slc2a2 (solute carrier family 2 (facilitated glucose transporter), member 2)
- Slc37a4 (solute carrier family 37 (glucose-6-phosphate transporter), member 4)
- Tpi1 (triosephosphate isomerase 1)
